Organism: Homo sapiens
Source: miEAA, miRWalk GO mature

microRNAs (1):
- hsa-miR-33a-5p

microRNA set: GO0015722 canalicular bile acid transport
